Organism: Homo sapiens
Source: KEA3, ARCHS4.coexp library
Content: genes co-expressed with the kinase across public RNA-seq samples

Co-expressed genes (300):
A4GALT, ACTN4, ADAM15, ADCY6, AGRN, ALDH3B2, ALS2CL, ANO1, AOC1, AP1M2, ARHGAP23, ARHGAP39, ARHGEF16, ARHGEF34P, ARHGEF5, ATP1A1, AXIN2, B3GNT3, B4GALNT3, B4GALT1, BAIAP2L1, BCAM, BCAR1, BCL9L, BICDL2,
BLTP2, BMP4, CAMSAP3, CANT1, CAPN1, CAPN15, CASC3, CASKIN2, CBLC, CCND1, CD24, CDC42BPB, CDC42BPG, CDC42EP1, CDC6, CDH1, CDH3, CDK12, CDR2L, CDS1, CELSR1, CEP170B, CGN, CHPF, CLDN4,
CLDN7, CLIC3, CLPTM1L, CLUH, CMTM4, CNNM4, CNOT12, CPSF1, CRABP2, CRACR2B, CRYBG2, CST5, CTNNA1, CTNND1, CYB561, CYSRT1, DAB2IP, DAG1, DAZ2, DDR1, DGCR2, DHRS2, DSG2, DVL1, DVL3,
EDAR, EIF4G1, ELF3, ELMO3, ENTPD2, EPHA2, EPHB4, EPN3, EPPK1, EPS8L1, EPS8L2, ERBB3, ERGIC1, ERMP1, ESRP1, ESRP2, EVPL, EZR, F11R, FAM120A, FASN, FGFR4, FLNB, FOXA1, FOXN1,
FXYD3, GALNT3, GANAB, GIPC1, GJB3, GJD3, GOLM1, GPC1, GPR107, GPRC5A, GRB7, GRHL2, GSDMB, HDGF, HID1, IGSF3, INF2, INHBB, INTS1, IQANK1, ITGA3, ITGB4, ITGB6, ITPR3, IVL,
JAG2, JPT2, JUP, KDM5C, KIAA1671, KLF5, KLK14, KLK5, KLK6, KRT15, KRT17, KRT18, KRT19, KRT23, KRT7, KRT8, KRT80, KRT81, KRT87P, LAMA3, LAMA5, LAMB3, LARGE2, LASP1, LGALS3BP,
LLGL2, LRP5, LRRC8A, LSR, LTBP3, MAL2, MALL, MARK2, MED1, MED24, MGAT4B, MIEN1, MISP, MLLT6, MROH1, MROH6, MSLN, MST1R, MUC20, MYEOV, MYH14, MYO1C, NACC1, NCOR2, NECTIN1,
NECTIN2, NECTIN4, NFE2L1, NHSL3, NIBAN2, NOTCH3, NR2F6, ORMDL3, OSBPL7, PABPC1, PADI1, PAK4, PCDH1, PCGF2, PCNX3, PERP, PGAP3, PIEZO1, PKP3, PLCB3, PLCD3, PLEC, PLXNA1, PLXNB1, PLXNB2,
PMEPA1, PPL, PPP1R13L, PPP1R16A, PPP1R1B, PROM2, PRR12, PRR15, PRR15L, PRSS22, PRSS8, PSMD3, PTGES, PTK7, PTPA, PTPRF, PTPRK, PTPRU, PWWP2B, RAB25, RAD21, RAD23B, RAPGEFL1, RARG, RBBP8NL,
RCC2, RHBDF1, RHOV, RIPK4, RNF224, RPL19, RRBP1, S100A16, SACK1H, SAPCD2, SCAF1, SCNN1A, SCRIB, SEC16A, SEMA3F, SERINC2, SH3GLB2, SHB, SHROOM3, SLC16A5, SLC1A5, SLC20A2, SLC2A1, SLC34A3, SLC35C1,
SLC39A1, SLC39A7, SLC44A2, SMG5, SNX33, SOWAHC, SOX13, SP6, SPDEF, SPINT1, SPINT2, SPNS2, SPTBN2, SREBF1, SREBF2, SRMS, SSH3, ST14, STARD10, STARD3, SULT2B1, SUPT6H, SUSD2, SYT8, TEAD3,
TINAGL1, TJP2, TJP3, TLNRD1, TMC4, TMEM132A, TMEM184A, TMEM63B, TNRC18, TNS4, TRAF4, TRAF7, TRIM16, TRIM29, TRIP13, TRPM4, TSPAN1, UPF1, UPK3B, VWA1, VWA2, WNT11, WWC1, ZDHHC5, ZNF664

Kinase: ERBB2 (erb-b2 receptor tyrosine kinase 2)
